# hypoxanthine biosynthetic process

Organism: Sus scrofa
Source: Gene Ontology annotations
Aspect: biological process
Evidence codes: IEA electronic annotation

The chemical reactions and pathways resulting in the formation of hypoxanthine, 6-hydroxy purine, an intermediate in the degradation of adenylate. Its ribonucleoside is known as inosine and its ribonucleotide as inosinate.

Genes annotated directly (1):
- PRPS1 (phosphoribosyl pyrophosphate synthetase 1): involved in, IEA

Further genes annotated to more specific terms (1):
HPRT1

Identifier: GO:0046101
Synonyms: hypoxanthine anabolism; hypoxanthine biosynthesis; hypoxanthine formation; hypoxanthine synthesis
Parent terms: is a purine nucleobase biosynthetic process; is a hypoxanthine metabolic process
Child terms with annotated genes: hypoxanthine salvage (1)
